Organism: Arabidopsis thaliana
Source: Gene Ontology annotations
Aspect: molecular function
Evidence codes: IEA electronic annotation

Genes annotated directly (2):
- AT4G22720 (Actin-like ATPase superfamily protein): enables, IEA
- GCP1 (glycoprotease 1): enables, IEA

GO term: tRNA N(6)-L-threonylcarbamoyladenine synthase activity
Catalysis of the reaction: L-threonylcarbamoyladenylate + adenine(37) in tRNA = AMP + N(6)-L-threonylcarbamoyladenine(37) in tRNA.
Identifier: GO:0061711
Synonyms: N(6)-L-threonylcarbamoyladenine synthase activity; t6A synthase activity
Parent terms: is a acyltransferase activity, transferring groups other than amino-acyl groups; is a catalytic activity, acting on a tRNA
